prochloraz
Homo sapiens, Harmonizome dataset CTD Gene-Chemical Interactions

A member of the class of ureas that is 1H-imidazole-1-carboxamide substituted by a propyl and a 2-(2,4,6-trichlorophenoxy)ethyl group at the amino nitrogen atom. A fungicide active against a wide range of diseases affecting field crops, fruit, turf and vegetables. (Chemical Entities of Biological Interest Ontology, CHEBI_8434)

Link: http://ctdbase.org/detail.go?type=chem&acc=C045362
Set type: chemical
Association: gene-chemical associations by manual literature curation
Measurement: association by literature curation

Genes (19):
- RARA (retinoic acid receptor alpha)
- SRD5A2 (steroid 5 alpha-reductase 2)
- HSD17B10 (hydroxysteroid 17-beta dehydrogenase 10)
- CGB3 (chorionic gonadotropin subunit beta 3)
- TSHB (thyroid stimulating hormone subunit beta)
- CYP1B1 (cytochrome P450 family 1 subfamily B member 1)
- AR (androgen receptor)
- AHR (aryl hydrocarbon receptor)
- CYP19A1 (cytochrome P450 family 19 subfamily A member 1)
- CYP51A1 (cytochrome P450 family 51 subfamily A member 1)
- LHB (luteinizing hormone subunit beta)
- CYP17A1 (cytochrome P450 family 17 subfamily A member 1)
- CYP1A1 (cytochrome P450 family 1 subfamily A member 1)
- KLK3 (kallikrein related peptidase 3)
- HSD3B2 (hydroxy-delta-5-steroid dehydrogenase, 3 beta- and steroid delta-isomerase 2)
- CYP1A2 (cytochrome P450 family 1 subfamily A member 2)
- NR1I2 (nuclear receptor subfamily 1 group I member 2)
- CYP21A2 (cytochrome P450 family 21 subfamily A member 2)
- ESR1 (estrogen receptor 1)
